# symbiont cell surface (GO:0106139)

Organism: Mus musculus
Source: miEAA, GO Annotations indirect mature

microRNAs (1):
mmu-miR-5135
